Organism: Schizosaccharomyces pombe
Source: PomBase single-locus phenotype annotations

Genes whose perturbation gives this phenotype (2):
- gcn1 (translation initiation regulator Gcn1): gcn1delta (deletion, Western blot assay) PMID:33534698
- tif211 (translation initiation factor eIF2 subunit alpha): tif211-S52A (amino_acid_mutation, Not assayed or wild type, Western blot assay) PMID:33534698

Phenotype: decreased protein level during cellular response to leucine starvation
A cell phenotype observed in the vegetative growth phase of the life cycle in which the amount of protein measured in a cell during a cellular response to leucine starvation is lower than normal. Total protein or a specific protein may be affected.
Identifier: FYPO:0007826
Synonyms: decreased protein level during cellular response to leucine starvation during vegetative growth; reduced protein level during cellular response to leucine starvation
Parent terms: is a decreased protein level during cellular response to amino acid starvation
